positive regulation of protein localization to membrane
Mus musculus, Gene Ontology annotations

Any process that activates or increases the frequency, rate or extent of protein localization to membrane.

Identifier: GO:1905477
Synonyms: positive regulation of protein localisation in membrane; positive regulation of protein localization in membrane; up regulation of protein localisation in membrane; up regulation of protein localization in membrane; up regulation of protein localization to membrane; up-regulation of protein localisation in membrane
Parent terms: is a positive regulation of cellular process; is a positive regulation of protein localization; is a regulation of protein localization to membrane
Regulates: positively regulates protein localization to membrane
Child terms with annotated genes: positive regulation of protein localization to plasma membrane (72); positive regulation of protein localization to ciliary membrane (1); positive regulation of receptor clustering (20); positive regulation of t-SNARE clustering (1); positive regulation of protein localization to basolateral plasma membrane (1)
Aspect: biological process
Evidence codes: IEA electronic annotation; IMP mutant phenotype; ISO sequence orthology

Genes annotated directly (8):
- Pik3ca (phosphatidylinositol-4,5-bisphosphate 3-kinase catalytic subunit alpha): involved in, IEA; ISO
- Clasp2 (CLIP associating protein 2): involved in, ISO
- Prkn (parkin RBR E3 ubiquitin protein ligase): involved in, IEA; ISO
- Ap2b1 (adaptor-related protein complex 2, beta 1 subunit): involved in, IEA
- Necab2 (N-terminal EF-hand calcium binding protein 2): involved in, IEA; ISO
- Pkp1 (plakophilin 1): involved in, IMP PMID:27033150; IEA; ISO
- Dsg3 (desmoglein 3): involved in, ISO
- Slc5a3 (solute carrier family 5 (inositol transporters), member 3): acts upstream of or within, IMP (occurs in cardiac muscle cell; has input Ncf1) PMID:28128227

Further genes annotated to more specific terms (93):
Cd81, Sqstm1, Dag1, Akap5, Nsf, Ssh1, Nkd2, Clip3, Ezr, Lrp1, Myo5b, Vil1, Cnpy4, Rack1, Dsg1b, Nlgn2, Lamb1, Cib1, Arf6, Efcab7, Mesd, Musk, Sptbn1, Prkci, Sorbs1,
Arhgef16, Stac2, Ramp3, Stx3, Cacng2, Zdhhc5, Zdhhc2, Grip2, Agrn, Nrxn1, Wnk3, Ephb1, Cnst, Stac3, Commd1, Epha2, Kif5b, Lyn, Pdpk1, Rab11fip2, Lgals3, Grip1, Dpp6, Git1, Itgb1,
Actr3, Wnt3a, Myo5a, Egfr, Trem2, Dpp10, Dsg1a, Stac, Ptpn9, Akt1, Tnfaip6, Lama1, Prkaca, Prnp, Dlg4, Dlg1, Cd36, Snx27, Lamc1, Atp2b4, Pick1, Lrp4, Ppfia1, Rangrf, Ppp1r9b,
Rab11a, Atp2c1, Pls1, Dsg1c, Itga3, Epha3, Ephb2, Gper1, Tnf, Agr2, Acsl3, Cln3, Ptn, Kcnj11, Rhog, Stx4a, Rer1, Pgrmc1
